# inositol 1,4,5-trisphosphate receptor activity involved in regulation of postsynaptic cytosolic calcium levels (GO:0098695)

Organism: Mus musculus
Source: miEAA, GO Annotations indirect mature

microRNAs (1):
mmu-miR-15a-5p
